Set: PMC5189935-pmed.1002201.s013.xlsx-HR HER2- Amplification-8P22 ERBB2
Species: Homo sapiens
Database: Enrichr library Rummagene kinases
Study: PMC5189935
Set type: gene sets mined from supplementary tables of open-access papers
Resource: https://rummagene.com/

Genes (10):
- NAT2 (N-acetyltransferase 2)
- MTMR7 (myotubularin related protein 7)
- SLC7A2 (solute carrier family 7 member 2)
- PSD3 (pleckstrin and Sec7 domain containing 3)
- MTUS1 (microtubule associated scaffold protein 1)
- NAT1 (N-acetyltransferase 1)
- ASAH1 (N-acylsphingosine amidohydrolase 1)
- PDGFRL (platelet derived growth factor receptor like)
- PCM1 (pericentriolar material 1)
- FGL1 (fibrinogen like 1)
